Set: PEPCK 1 deficiency
Species: Homo sapiens
Database: Enrichr library Rare Diseases GeneRIF ARCHS4 Predictions
Set type: genes associated with a disease
Resource: https://www.ncbi.nlm.nih.gov/gene/about-generif

Genes (200):
A1CF AADAC ABCC2 ABCC6 ABCG5 ABCG8 ACE2 ACOX2 ACSM5 ACY1 ADH1A ADH1C ADH4 ADH6 AFM AGT AGXT AGXT2 AHSG AKR1C4 AKR7A3 ALB ALDH4A1 ALDOB AMBP
AMN ANG ANGPTL3 AOC1 APOA5 APOB APOC2 APOC3 APOC4-APOC2 APOF APOH APOM ARG1 ASGR1 ASGR2 BHMT2 C1orf115 C2 C2orf72 C3 C3P1 C4A C4BPA C5 C6
C8A C8B C9 CDHR2 CDHR5 CES2 CFB CFHR2 CFHR3 CFHR5 CFI CIDEB CLRN3 CPB2 CREB3L3 CYP2B6 CYP2C18 CYP2C8 CYP2C9 CYP2D6 CYP2E1 CYP2J2 CYP4A11 CYP4F12 CYP4F2
CYP8B1 DGAT1 DPEP1 DPYS ENPEP ENTPD5 ENTPD8 EPS8L3 ERBB3 F11 F2 F5 F7 F9 FABP1 FGA FGB FGFR4 FGG FGL1 FMO3 FMO5 FTCD G6PC1 GBA3
GJB1 GLYCTK GPT GUCA2A GUCY2C GYS2 HAO1 HAO2 HGD HGFAC HNF4A HP HPD HPN HPR HPX HSD17B6 IGFBP1 ITIH1 ITIH2 ITIH3 ITIH4 KHK KNG1 MAT1A
MBL2 MEP1A MLXIPL MOGAT2 MST1 MST1P2 MTND4P20 MTTP MYO1A NAT2 NR1H4 NR1I2 ORM1 ORM2 OTC PAH PBLD PCSK6 PIPOX PLG PON1 POR PRAP1 PROC PRODH2
PTPRH RAB17 RP11-903H12.5 SAA4 SEC16B SELENOP SEMA4G SERPINA1 SERPINA11 SERPINA4 SERPINA5 SERPINA7 SERPINC1 SERPIND1 SERPINF2 SLC13A2 SLC13A5 SLC15A1 SLC17A4 SLC22A1 SLC22A7 SLC23A1 SLC25A47 SLC28A1 SLC2A2
SLC38A3 SLC39A14 SLC39A5 SLC5A1 SLC5A9 SLC6A19 SLC7A9 SLCO1B1 TAT TDO2 TF TKFC TM4SF5 TMEM37 TMEM82 TMIGD1 TRIM15 UGT1A4 UGT2A3 UGT2B10 UGT2B7 UROC1 VIL1 VTN XPNPEP2
